Gene list: SNU387
Species: Homo sapiens
Database: Harmonizome dataset CCLE Cell Line Gene Expression Profiles
Set type: cell line
Association: gene-cell line associations by differential expression of gene across cell lines
Measurement: gene expression by microarray

High expression (204):
RAB1B, C11orf24, GPR31, BRMS1, CDK2AP2, YIF1A, PPP1CA, DPP3, PKDREJ, PELI3, LRFN4, FGD5-AS1, NDUFS8, SPATA4, AIP, POLD4, CLCF1, KMT5B, KLRD1, ANAPC15, FPR1, RPS6KB2, CCS, HRH1, LINC00410,
FPR2, WFDC6, ZDHHC24, KDM2A, NDUFV1, DNAJC25, MAP10, RAD9A, TCIRG1, CPT1A, SEC13, MRPL11, PCDHGB5, RCE1, PPP6R3, B3GNT1, P4HA3, BBS1, TUBA4A, ATP6V1G3, GMPPA, RIN1, PLSCR4, YIPF5, CAPN7,
USP40, CARD19, STARD6, EPYC, PCDH15, ABLIM3, RHEB, PITPNM1, LINC01561, LOC339685, AZI2, VAPA, HJV, FDCSP, RBSN, ZBTB12, TEDDM1, VEGFA, PGM3, SYNJ2, APCDD1L, PLP2, LOC100130452, HDLBP, RAD23B,
ARPC4, LOC283914, OLIG3, PC, ATXN8OS, RBM4B, MYLK2, CA3, RUNX2, PTPRK, ERICH6, CHKA, ATXN1, DCTN3, CSN3, FOXS1, PP12613, HECW1-IT1, HAPLN1, TOP6BL, DPH3, TMEM43, PDCD6IP, MMP2, HPCAL1,
MSANTD3, ECE1, BPIFB4, UBTD1, LCE3D, LRP5, CALML6, TAGLN2, HJURP, TNP2, COL6A3, XRRA1, LSM3, GCM2, DNPEP, SYT12, SLC17A8, CRTAP, TATDN2, RNF24, C6orf89, CHI3L1, TOX2, MRPL21, LOC284395,
CSF1R, TMEM255B, ARAF, GXYLT2, SLC6A7, COL5A1, RARRES2, NAV1, BRK1, OR5V1, EXD1, AAMDC, FHOD3, TGFBR2, ATG7, UNC45B, CALHM3, LOC284080, LAMTOR1, TMEM134, RBM4, MMP27, SNTA1, TGFBR1, SPRR2C,
PPARD, SNAI1, CORO1B, FNDC7, ELK3, ANKRD13D, HRCT1, SNX3, SH3KBP1, STEAP3, IGHMBP2, RBMS3, CHRDL2, NREP, ANGPTL2, EBP, LTO1, LOC100506870, EPHB2, TFE3, EMC3, LINC00299, CTDSP1, LINC01963, RALB,
COL18A1-AS1, GALNT10, UNC93B1, ADAMDEC1, C1S, ATG9A, CYP21A2, E2F7, PID1, PMEPA1, GFPT2, LINC01554, DENND11, OR5L2, MAP3K2, IDO2, CDC25B, LOC100506047, SLC22A3, PLBD2, DYNC1LI1, PLPP4, OR6B1, C11orf42, HDAC11,
FGF16, TADA3, TREM1, SLC46A3

Low expression (140):
- CLSTN3 (calsyntenin 3)
- SEPSECS (Sep (O-phosphoserine) tRNA:Sec (selenocysteine) tRNA synthase)
- SARS2 (seryl-tRNA synthetase 2, mitochondrial)
- SPINK13 (serine peptidase inhibitor Kazal type 13)
- TMEM135 (transmembrane protein 135)
- FCSK (fucose kinase)
- CFAP298 (cilia and flagella associated protein 298)
- CD244 (CD244 molecule)
- ACTR3B (actin related protein 3B)
- ENTR1 (endosome associated trafficking regulator 1)
- CLEC2L (C-type lectin domain family 2 member L)
- FATE1 (fetal and adult testis expressed 1)
- DNAAF2 (dynein axonemal assembly factor 2)
- RFPL1S (RFPL1 antisense RNA 1)
- MTHFD2 (methylenetetrahydrofolate dehydrogenase (NADP+ dependent) 2, methenyltetrahydrofolate cyclohydrolase)
- RASGRP2 (RAS guanyl releasing protein 2)
- ADCK1 (aarF domain containing kinase 1)
- DDX6 (DEAD-box helicase 6)
- PPP1R3D (protein phosphatase 1 regulatory subunit 3D)
- GPAM (glycerol-3-phosphate acyltransferase, mitochondrial)
- MEPE (matrix extracellular phosphoglycoprotein)
- B3GNT2 (UDP-GlcNAc:betaGal beta-1,3-N-acetylglucosaminyltransferase 2)
- ARF2P (ARF GTPase 2, pseudogene)
- MRPL39 (mitochondrial ribosomal protein L39)
- ABCA9 (ATP binding cassette subfamily A member 9)
- LRRC14 (leucine rich repeat containing 14)
- SUPV3L1 (Suv3 like RNA helicase)
- TSHR (thyroid stimulating hormone receptor)
- LRG1 (leucine rich alpha-2-glycoprotein 1)
- ZNF839 (zinc finger protein 839)
- AAGAB (alpha and gamma adaptin binding protein)
- AMBRA1 (autophagy and beclin 1 regulator 1)
- NDUFV3 (NADH:ubiquinone oxidoreductase subunit V3)
- THUMPD2 (THUMP domain 2 tRNA and snRNA guanosine methyltransferase)
- UBXN2B (UBX domain protein 2B)
- OTX1 (orthodenticle homeobox 1)
- GLCCI1 (glucocorticoid induced 1)
- C11orf21 (chromosome 11 open reading frame 21)
- YBEY (ybeY metalloendoribonuclease)
- LIM2 (lens intrinsic membrane protein 2)
- ZNF430 (zinc finger protein 430)
- CCDC125 (coiled-coil domain containing 125)
- SURF1 (SURF1 cytochrome c oxidase assembly factor)
- FAR1 (fatty acyl-CoA reductase 1)
- COPG2 (coat protein complex I subunit gamma 2)
- NFXL1 (nuclear transcription factor, X-box binding like 1)
- RUNDC1 (RUN domain containing 1)
- USP20 (ubiquitin specific peptidase 20)
- E2F5 (E2F transcription factor 5)
- CNNM1 (cyclin and CBS domain divalent metal cation transport mediator 1)
- LRRC75A (leucine rich repeat containing 75A)
- PLCXD2 (phosphatidylinositol specific phospholipase C X domain containing 2)
- FBXL17 (F-box and leucine rich repeat protein 17)
- PPP1R13B (protein phosphatase 1 regulatory subunit 13B)
- IFNL1 (interferon lambda 1)
- CCT8 (chaperonin containing TCP1 subunit 8)
- SCAF4 (SR-related CTD associated factor 4)
- ZNF675 (zinc finger protein 675)
- PDCD2L (programmed cell death 2 like)
- LYPD5 (LY6/PLAUR domain containing 5)
- PEX13 (peroxisomal biogenesis factor 13)
- GGTA1P
- PMCHL2 (pro-melanin concentrating hormone like 2 (pseudogene))
- LOC100287576
- LOC375196 (uncharacterized LOC375196)
- DUOX2 (dual oxidase 2)
- INTS14 (integrator complex subunit 14)
- JMY (junction mediating and regulatory protein, p53 cofactor)
- DNAAF3 (dynein axonemal assembly factor 3)
- TAF2 (TATA-box binding protein associated factor 2)
- HAAO (3-hydroxyanthranilate 3,4-dioxygenase)
- ANKRD46 (ankyrin repeat domain 46)
- TAAR1 (trace amine associated receptor 1)
- RPAIN (RPA interacting protein)
- PARD6G (par-6 family cell polarity regulator gamma)
- ZRANB3 (zinc finger RANBP2-type containing 3)
- FHAD1 (forkhead associated phosphopeptide binding domain 1)
- EHMT1 (euchromatic histone lysine methyltransferase 1)
- TDRD9 (tudor domain containing 9)
- TCF24 (transcription factor 24)
- SYNGR2 (synaptogyrin 2)
- CLCN1 (chloride voltage-gated channel 1)
- GMDS (GDP-mannose 4,6-dehydratase)
- LY6G6D (lymphocyte antigen 6 family member G6D)
- IGHV3-9 (immunoglobulin heavy variable 3-9)
- KCNF1 (potassium voltage-gated channel modifier subfamily F member 1)
- HEATR9 (HEAT repeat containing 9)
- BCL7A (BAF chromatin remodeling complex subunit BCL7A)
- EPOP (elongin BC and polycomb repressive complex 2 associated protein)
- IRAK3 (interleukin 1 receptor associated kinase 3)
- SLC25A2 (solute carrier family 25 member 2)
- LOC171391
- LINC01599 (long independently transcribed non-coding RNA 1599)
- TRNT1 (tRNA nucleotidyl transferase 1)
- BKGD (beta-keto-L-gulonate decarboxylase)
- ZNF786 (zinc finger protein 786)
- TREML4 (triggering receptor expressed on myeloid cells like 4)
- ZNF160 (zinc finger protein 160)
- GTPBP10 (GTP binding protein 10)
- ZNF195 (zinc finger protein 195)
- CLDN6 (claudin 6)
- BCAS3 (BCAS3 microtubule associated cell migration factor)
- ZNF579 (zinc finger protein 579)
- TERF1 (telomeric repeat binding factor 1)
- TNKS2 (tankyrase 2)
- LRBA (LPS responsive beige-like anchor protein)
- TRAPPC9 (trafficking protein particle complex subunit 9)
- ZNF320 (zinc finger protein 320)
- GPHN (gephyrin)
- DUSP13B (dual specificity phosphatase 13B)
- ALDH5A1 (aldehyde dehydrogenase 5 family member A1)
- MRRF (mitochondrial ribosome recycling factor)
- LCN8 (lipocalin 8)
- FAM9A (family with sequence similarity 9 member A)
- CCDC43 (coiled-coil domain containing 43)
- CAPN13 (calpain 13)
- EPB41L3 (erythrocyte membrane protein band 4.1 like 3)
- TMEM192 (transmembrane protein 192)
- ZNF497 (zinc finger protein 497)
- TTLL10 (tubulin tyrosine ligase like 10)
- FAM53A (family with sequence similarity 53 member A)
- RCBTB1 (RCC1 and BTB domain containing protein 1)
- CHRNG (cholinergic receptor nicotinic gamma subunit)
- COL25A1 (collagen type XXV alpha 1 chain)
- CPSF2 (cleavage and polyadenylation specific factor 2)
- LOC339352
- F12 (coagulation factor XII)
- RNF112 (ring finger protein 112)
- LOH12CR2 (loss of heterozygosity on chromosome 12, region 2)
- KRABD5 (KRAB domain containing 5)
- POLR2G (RNA polymerase II subunit G)
- METTL14 (methyltransferase 14, N6-adenosine-methyltransferase non-catalytic subunit)
- PPBPP2 (pro-platelet basic protein pseudogene 2)
- RRN3 (RNA polymerase I transcription factor RRN3)
- SPIB (Spi-B transcription factor)
- CCDC51 (coiled-coil domain containing 51)
- LOC283335
- MED29 (mediator complex subunit 29)
- TSPAN11 (tetraspanin 11)
- VPS41 (VPS41 subunit of HOPS complex)
